Organism: Macaca mulatta
Source: Gene Ontology annotations
Aspect: molecular function
Evidence codes: IBA biological aspect of ancestor; IEA electronic annotation

Genes annotated directly (2):
- SUCLG2: enables, IEA; IBA
- SUCLG1: enables, IEA; IBA

GO term: succinate-CoA ligase (GDP-forming) activity
Catalysis of the reaction: GTP + succinate + CoA = GDP + succinyl-CoA + phosphate.
Identifier: GO:0004776
Parent terms: is a succinate-CoA ligase activity
